Regulator: ISL1 (ISL LIM homeobox 1)
Species: Homo sapiens
Database: RegNetwork

Targets (13):
- LMO2 (LIM domain only 2)
- NR2F1 (nuclear receptor subfamily 2 group F member 1)
- LDB1 (LIM domain binding 1)
- LMX1A (LIM homeobox transcription factor 1 alpha)
- PECR (peroxisomal trans-2-enoyl-CoA reductase)
- LHX1 (LIM homeobox 1)
- LHX3 (LIM homeobox 3)
- ISL2 (ISL LIM homeobox 2)
- ESR1 (estrogen receptor 1)
- FGF10 (fibroblast growth factor 10)
- MEF2C (myocyte enhancer factor 2C)
- GCG (glucagon)
- RLIM (ring finger protein, LIM domain interacting)
